Set: Mycobacterium Tuberculosis, Susceptibility To (Finding)
Species: Homo sapiens
Database: Harmonizome dataset DisGeNET Gene-Disease Associations
Link: https://www.disgenet.org/browser/0/1/0/C1834752
Set type: disease
Association: gene-disease associations curated from genetic association studies
Measurement: genetic association by data aggregation from genome-wide association and other genetic association studies

Genes (10):
- CCL2 (C-C motif chemokine ligand 2)
- CD209 (CD209 molecule)
- CISH (cytokine inducible SH2 containing protein)
- IFNG (interferon gamma)
- IFNGR1 (interferon gamma receptor 1)
- IRGM (immunity related GTPase M)
- SLC11A1 (solute carrier family 11 member 1)
- SP110 (SP110 nuclear body protein)
- TIRAP (TIR domain containing adaptor protein)
- TLR2 (toll like receptor 2)
